abnormal limb muscle morphology
Mus musculus, Mouse Genome Informatics, Mammalian Phenotype annotations of single-gene genotypes

any structural anomaly in the muscles that are part of a limb

Identifier: MP:0021206
Parent terms: is a abnormal limb morphology; is a abnormal hypaxial muscle morphology
Child terms with annotated genes: abnormal soleus morphology (26); abnormal gastrocnemius morphology (28); abnormal tibialis anterior morphology (24); abnormal extensor digitorum longus morphology (12); abnormal quadriceps morphology (26); abnormal autopod muscle morphology (1)

Genes whose perturbation gives this phenotype (7):
- Wfikkn2 (WAP, follistatin/kazal, immunoglobulin, kunitz and netrin domain containing 2): Wfikkn2<tm1.1Sjl>/Wfikkn2<tm1.1Sjl> PMID:24019467
- Ttn (titin): Ttn<tm1.1Isrd>/Ttn<+> PMID:20855473; Ttn<tm1.1Isrd>/Ttn<tm1.1Isrd> PMID:20855473
- Fgf10 (fibroblast growth factor 10): Fgf10<tm1Ska>/Fgf10<tm1Ska> PMID:12388344
- Lbx1 (ladybird homeobox 1): Lbx1<tm1Gld>/Lbx1<tm1Gld> PMID:10603357; Lbx1<tm1Thbr>/Lbx1<tm1Thbr> PMID:10508520
- Mymx (myomixer, myoblast fusion factor): Mymx<em1Shcs>/Mymx<em1Shcs> PMID:28569755
- Asnsd1 (asparagine synthetase domain containing 1): Asnsd1<Gt(OST460318)Lex>/Asnsd1<Gt(OST460318)Lex> PMID:32638637
- Wfikkn1 (WAP, FS, Ig, KU, and NTR-containing protein 1): Wfikkn1<tm1.1Sjl>/Wfikkn1<tm1.1Sjl> PMID:24019467

Further genes annotated to more specific terms (69):
- Slc4a4 (solute carrier family 4 (anion exchanger), member 4)
- Sacs (sacsin)
- Dhtkd1 (dehydrogenase E1 and transketolase domain containing 1)
- Rps6kb1 (ribosomal protein S6 kinase B1)
- Mstn (myostatin)
- Trim55 (tripartite motif-containing 55)
- Ifrd1 (interferon-related developmental regulator 1)
- Mb (myoglobin)
- Tmem182 (transmembrane protein 182)
- Myof (myoferlin)
- Ryr1 (ryanodine receptor 1, skeletal muscle)
- Nfatc3 (nuclear factor of activated T cells, cytoplasmic, calcineurin dependent 3)
- Klhl31 (kelch-like 31)
- Stim1 (stromal interaction molecule 1)
- Plin1 (perilipin 1)
- Ret (ret proto-oncogene)
- Kbtbd13 (kelch repeat and BTB (POZ) domain containing 13)
- Mapt (microtubule-associated protein tau)
- Sgcg (sarcoglycan, gamma (dystrophin-associated glycoprotein))
- Foxj3 (forkhead box J3)
- Igfbp3 (insulin-like growth factor binding protein 3)
- Col12a1 (collagen, type XII, alpha 1)
- Gars1 (glycyl-tRNA synthetase 1)
- Zfp106 (zinc finger protein 106)
- Sspn (sarcospan)
- Chchd10 (coiled-coil-helix-coiled-coil-helix domain containing 10)
- Dmd (dystrophin, muscular dystrophy)
- Lmna (lamin A)
- Fkrp (fukutin related protein)
- Mybpc2 (myosin binding protein C, fast-type)
- Trim63 (tripartite motif-containing 63)
- Des (desmin)
- Cmya5 (cardiomyopathy associated 5)
- Emd (emerin)
- Hif1an (hypoxia-inducible factor 1, alpha subunit inhibitor)
- H6pd (hexose-6-phosphate dehydrogenase (glucose 1-dehydrogenase))
- Mtm1 (X-linked myotubular myopathy gene 1)
- Ank1 (ankyrin 1, erythroid)
- Syisl (Synpo2 intron sense-overlapping lncRNA)
- Meox2 (mesenchyme homeobox 2)
- Stac3 (SH3 and cysteine rich domain 3)
- Fst (follistatin)
- Large1 (LARGE xylosyl- and glucuronyltransferase 1)
- Flnc (filamin C, gamma)
- Col13a1 (collagen, type XIII, alpha 1)
- Pax9 (paired box 9)
- Rnd3 (Rho family GTPase 3)
- Inhba (inhibin beta-A)
- Hottip (Hoxa distal transcript antisense RNA)
- Itga7 (integrin alpha 7)
- Ppargc1a (peroxisome proliferative activated receptor, gamma, coactivator 1 alpha)
- R3hdml (R3H domain containing-like)
- Selenon (selenoprotein N)
- Myoz1 (myozenin 1)
- Apobec2 (apolipoprotein B mRNA editing enzyme, catalytic polypeptide 2)
- Cd163 (CD163 antigen)
- Lamc1 (laminin, gamma 1)
- Hacd1 (3-hydroxyacyl-CoA dehydratase 1)
- Sgcb (sarcoglycan, beta (dystrophin-associated glycoprotein))
- Lncpint (long non-protein coding RNA, Trp53 induced transcript)
- Mmp9 (matrix metallopeptidase 9)
- Pbx4 (pre B cell leukemia homeobox 4)
- Sgca (sarcoglycan, alpha (dystrophin-associated glycoprotein))
- Gas7 (growth arrest specific 7)
- Ky (kyphoscoliosis peptidase)
- Ano5 (anoctamin 5)
- Tars3 (threonyl-tRNA synthetase 3)
- Cox7a2l (cytochrome c oxidase subunit 7A2 like)
- Capn3 (calpain 3)
